# PMC4588145 F1

Organism: Homo sapiens
Source: Enrichr library PFOCR Pathways 2023
Set type: genes read from a pathway figure of a published paper
Resource: https://pfocr.wikipathways.org/

Genes (9):
- TLR8 (toll like receptor 8)
- DDX41 (DEAD-box helicase 41)
- TBK1 (TANK binding kinase 1)
- TLR9 (toll like receptor 9)
- TLR7 (toll like receptor 7)
- TLR3 (toll like receptor 3)
- IRF3 (interferon regulatory factor 3)
- IRF7 (interferon regulatory factor 7)
- MYD88 (MYD88 innate immune signal transduction adaptor)

Study: PMC4588145
